Organism: Caenorhabditis elegans
Source: WormEnrichr library GO Biological Process AutoRIF Predicted zscore
Set type: genes predicted for the term from their co-expression with genes already linked to it

Genes (200):
brf-1 ztf-8 gon-4 ctf-4 cfp-1 swsn-2.2 hcp-1 mre-11 jmjd-2 sin-3 Y77E11A.7 Y119C1A.1 trcs-2 attf-2 sup-17 smc-3 wnk-1 C49F5.6 athp-1 scc-1 sdc-1 arid-1 mex-1 spt-16 swsn-4
hira-1 zif-1 mes-1 lsd-1 gon-14 tbb-1 picc-1 gld-3 daf-18 mbtr-1 R07E4.5 mel-28 citk-1 F12F6.1 K09E3.7 lin-36 rfc-3 meg-2 isw-1 act-2 snpc-4 tlk-1 smc-4 pqn-65 mcd-1
sftb-1 rad-51 dnj-5 cdc-5L wdr-5.3 sas-1 pole-1 W06B4.1 noca-1 glp-1 ulp-2 set-21 meg-1 lin-65 lin-35 hmp-2 scc-3 ccep-97 snrp-200 zen-4 T19H12.2 dut-1 hsr-9 rae-1 npp-7
ifet-1 hat-1 rcor-1 npp-10 tba-1 npp-21 hel-1 plk-1 F14H3.5 kle-2 xpo-1 unc-59 orc-4 efl-1 mcm-3 pcmd-1 dcap-2 era-1 dnsn-1 htz-1 mig-5 pqe-1 mcm-7 sur-2 npp-3
hrpf-2 ddx-17 prp-8 pcn-1 pold-1 dscc-1 cdl-1 C50B6.3 dpy-28 C08F8.3 mei-1 let-711 gfl-1 mdt-8 phf-10 cyb-1 tag-266 nasp-2 hcf-1 ced-9 mes-4 lat-1 cyk-4 W04A8.6 mcm-10
wee-1.3 him-1 cfim-2 npp-5 dpl-1 lag-1 emb-5 meg-4 orc-1 mip-2 ccr-4 F14D7.2 icp-1 pbrm-1 capg-1 top-2 pig-1 ppm-1.D capg-2 dsh-2 mcm-4 sumv-1 npp-8 ergo-1 T24D1.2
F10E9.3 mig-14 ubr-5 ced-4 apc-17 srgp-1 unc-40 tam-1 F46B6.5 drsh-1 rnr-1 citk-2 fzy-1 let-418 swsn-7 mcm-2 tim-1 kin-4 mrg-1 ubq-1 lin-54 rif-1.1 ari-1.4 ani-1 tres-1
F41G3.6 pola-1 hda-1 lex-1 F26G5.1 mtm-3 meg-3 F23D12.2 jhdm-1 Y48G1C.8 hcp-6 patr-1 C50F2.2 T07F8.4 wdr-5.1 pqn-59 ama-1 bath-42 apr-1 crml-1 Y24F12A.1 bltp-2 gsox-1 unc-71 imb-2

Gene list: regulation of chromatin organization (GO:1902275)
